microRNA: mmu-miR-410-5p
Species: Mus musculus
Database: DIANA-TarBase v9

Targets supported by HITS-CLIP (7):
Top1 Tymp Socs1 Cul2 Sco2 Calr Rfx7
